Organism: Homo sapiens
Source: Harmonizome dataset DisGeNET Gene-Disease Associations
Set type: disease
Association: gene-disease associations curated from genetic association studies
Measurement: genetic association by data aggregation from genome-wide association and other genetic association studies

Genes (118):
PECAM1, CCL2, BSG, MMP2, ATM, PDPN, IRF6, NBN, TNFSF10, BAGE3, DAP, SAT1, FGA, P4HA2, FOXM1, HGF, MLLT3, CD68, MAU2, CITED4, SCUBE2, MAP2K7, PLAU, IL23A, UVRAG,
FHIT, CDH1, HIF1A, FGF1, SERPINA1, FASLG, PGRMC1, DLGAP1, SERPINB5, SUMO1, NID1, CALD1, CSF2, NEIL1, XIAP, CXCR4, SLC7A11, NEIL2, BST2, TERT, CXCL9, TNFSF13B, SMAD2, TP73, ENG,
TP53, STAB1, FUT1, ERAP2, STK32B, FGFR4, YARS1, TNFSF13, NOC2L, TNFRSF10B, CFH, GZMB, ING1, CD164, KRT19, CD44, ZEB1, SLC2A1, PIK3CA, NLRP2, GSTM1, PRDX4, CRP, SMUG1, HOXA9,
DOT1L, NNMT, RMDN1, TP63, CCND1, RMDN2, SYBU, TIMP1, RPE65, CTNNB1, CD274, PTEN, PXN, BMI1, RMDN3, ITK, MRC1, MSI1, NID2, KLF4, ALB, NLRP3, GBP1, MAP1LC3B, FAS,
ARHGAP24, MTOR, FGFR1, CXCL12, MYC, EGFR, CKAP4, SPP1, CASP8, ERCC1, KPNA2, PTPRZ1, AKR1A1, SERPINE2, CDKN2A, DEFB1, KRT18, SLC22A3

Gene set: Squamous Cell Carcinoma Of Mouth
Link: https://www.disgenet.org/browser/0/1/0/C0585362
